GO term: cellular response to dsDNA
Species: Gallus gallus
Database: Gene Ontology annotations
Description: Any process that results in a change in state or activity of a cell (in terms of movement, secretion, enzyme production, gene expression, etc.) as a result of a double-stranded DNA stimulus.
Identifier: GO:1990786
Parent terms: is a cellular response to nitrogen compound; is a response to dsDNA
Aspect: biological process
Evidence codes: IEA electronic annotation

Genes annotated directly (2):
- EPG5 (ectopic P-granules autophagy protein 5 homolog): involved in, IEA
- RIOK3 (RIO kinase 3): involved in, IEA
